Organism: Mus musculus
Source: CellMarker 2.0
Tissue: Spinal cord
Condition: normal

Marker genes (1):
- Vcan (versican): reported as NG2; experiment (PMID 22648027)

Cell type: Oligodendrocyte precursor cell, Spinal cord
Cell Ontology: CL:0002453
Papers: The retrograde delivery of adenovirus vector carrying the gene for brain-derived neurotrophic factor protects neurons and oligodendrocytes from apoptosis in the chronically compressed spinal cord of twy/twy mice. Spine 2012 (PMID 22648027)
